Organism: Mus musculus
Source: miEAA, GO Annotations indirect mature

microRNAs (5):
mmu-miR-30e-5p, mmu-miR-338-5p, mmu-miR-339-5p, mmu-miR-466f-3p, mmu-miR-467f

microRNA set: primary follicle stage (GO:0048160)
